dexamethasone
Homo sapiens, DSigDB

Evidence: ChEMBL activity

Targets (8):
- CYP2C19 (cytochrome P450 family 2 subfamily C member 19)
- NFE2L2 (NFE2 like bZIP transcription factor 2): Potency 4.6 nM; Potency 5.2 nM
- RELA (RELA proto-oncogene, NF-kB subunit)
- CYP1A2 (cytochrome P450 family 1 subfamily A member 2)
- CYP2C9 (cytochrome P450 family 2 subfamily C member 9)
- NR3C1 (nuclear receptor subfamily 3 group C member 1)
- CYP3A4 (cytochrome P450 family 3 subfamily A member 4)
- CYP2D6 (cytochrome P450 family 2 subfamily D member 6 (gene/pseudogene))
